adenosine deaminase deficiency
Rattus norvegicus, Rat Genome Database disease ontology annotations

A severe combined immunodeficiency that is caused by a defective enzyme, adenosine deaminase (ADA), necessary for the breakdown of purines. Lack of ADA causes accumulation of dATP.

Identifier: DOID:5810
Synonyms: ADA; ADA deficiency; ADA-SCID; adenosine deaminase deficient severe combined immunodeficiency; adenosine deaminase-deficient severe combined immunodeficiency disease; agammaglobulinemia, Swiss type
Parent terms: is a agammaglobulinemia; is a severe combined immunodeficiency; is a purine-pyrimidine metabolic disorder
Evidence codes: ISO sequence orthology; ISS sequence or structural similarity

Genes annotated directly (5):
- Acvrl1 (activin A receptor like type 1): ISO from ClinVar PMID:10187774
- Jak3 (Janus kinase 3): ISO from ClinVar PMID:10900158; ISO from ClinVar PMID:11668621
- Nbn (nibrin): ISO from ClinVar PMID:25326637
- Rag1 (recombination activating 1): ISO from ClinVar PMID:10635319; ISO from ClinVar PMID:10891452
- Ada (adenosine deaminase): ISO from CTD; ISO from OMIM; ISO from ClinVar PMID:10200056; 1 more
